PMC11462941-CAS-115-2947-s001.pdf-240-ZFX_ZFX
Homo sapiens, Harmonizome dataset Rummagene Transcription Factor Associations 2026

Study: PMC11462941
Set type: transcription factor
Association: gene-transcription factor associations from automated text-mining of biomedical literature
Measurement: association by text-mining

Genes (46):
ATP6AP2, BCAT1, BCOR, BMP8A, C14orf93, C1QTNF12, CHST5, CPSF6, DHRS4L2, DLG2, DPY30, FIBCD1, GALNT18, GLTPD2, HARBI1, KIF3C, LIMCH1, NBPF12, NEK10, NEK11, NUDT4, OPN3, PLPP7, PTGER4, RNF32,
RPP38, S1PR5, SIX5, SLC46A2, SLF2, STAC3, SUPT20H, SURF6, TATDN3, TDRD6, TENM1, TMED10, TMEM116, TP53BP1, TRIM11, TTLL12, VMAC, XPA, ZNF415, ZNF592, ZNF879
